allopurinol
Homo sapiens, DSigDB

Evidence: approved drug, PubChem bioassay activity

Targets (8):
- CYP2C19 (cytochrome P450 family 2 subfamily C member 19)
- DUSP1 (dual specificity phosphatase 1)
- XDH (xanthine dehydrogenase): IC50 7.82 uM
- CYP3A4 (cytochrome P450 family 3 subfamily A member 4)
- HPRT1 (hypoxanthine phosphoribosyltransferase 1): Km 47.9 uM
- CYP1A2 (cytochrome P450 family 1 subfamily A member 2)
- CYP2C9 (cytochrome P450 family 2 subfamily C member 9)
- CYP2D6 (cytochrome P450 family 2 subfamily D member 6 (gene/pseudogene))
